# Narrow face

Organism: Homo sapiens
Source: Human Phenotype Ontology gene annotations

Bizygomatic (upper face) and bigonial (lower face) width are both more than 2 standard deviations below the mean (objective); or, an apparent reduction in the width of the upper and lower face (subjective).

Genes with this phenotype in their diseases (114):
- NIN (ninein): Seckel syndrome (ORPHA:808, very frequent)
- CPAP (centrosome assembly and centriole elongation protein): Seckel syndrome (ORPHA:808, very frequent)
- NGLY1 (N-glycanase 1): congenital disorder of deglycosylation 1 (OMIM:615273)
- PPP1R15B (protein phosphatase 1 regulatory subunit 15B): Primary microcephaly-mild intellectual disability-young-onset diabetes syndrome (ORPHA:391408, occasional)
- RFX7 (regulatory factor X7): intellectual developmental disorder, autosomal dominant 71, with behavioral abnormalities (OMIM:620330, 1/14)
- TUBB4A (tubulin beta 4A class IVa): torsion dystonia 4 (OMIM:128101)
- HECTD4 (HECT domain E3 ubiquitin protein ligase 4): neurodevelopmental disorder with seizures, spasticity, and complete or partial agenesis of the corpus callosum (OMIM:620250, 1/7)
- DNAJC30 (DnaJ heat shock protein family (Hsp40) member C30): Williams syndrome (ORPHA:904, very frequent)
- KLHL41 (kelch like family member 41): Typical nemaline myopathy (ORPHA:171436, occasional); Childhood-onset nemaline myopathy (ORPHA:171439, occasional)
- BORCS8 (BLOC-1 related complex subunit 8): neurodegeneration, infantile-onset, with optic atrophy and brain abnormalities (OMIM:620987, 1/5)
- SIN3A (SIN3 transcription regulator family member A): chromosome 15q24 deletion syndrome (OMIM:613406)
- MAP2K2 (mitogen-activated protein kinase kinase 2): cardiofaciocutaneous syndrome 4 (OMIM:615280, 2/2)
- RLIM (ring finger protein, LIM domain interacting): intellectual disability, X-linked 61 (OMIM:300978)
- STEEP1 (STING1 ER exit protein 1): intellectual developmental disorder, X-linked 107 (OMIM:301013, 2/6)
- TNNT3 (troponin T3, fast skeletal type): Sheldon-Hall syndrome (ORPHA:1147, frequent)
- NSDHL (NAD(P) dependent 3-beta-hydroxysteroid dehydrogenase NSDHL): CK syndrome (ORPHA:251383, very frequent); CK syndrome (OMIM:300831)
- STRADA (STE20 related adaptor alpha): Polyhydramnios-megalencephaly-symptomatic epilepsy syndrome (ORPHA:500533, occasional)
- TMEM270 (transmembrane protein 270): Williams syndrome (ORPHA:904, very frequent)
- ELN (elastin): Williams syndrome (ORPHA:904, very frequent)
- CHRNB1 (cholinergic receptor nicotinic beta 1 subunit): congenital myasthenic syndrome 2A (OMIM:616313)
- RAB23 (RAB23, member RAS oncogene family): Carpenter syndrome (ORPHA:65759, very frequent)
- UPF3B (UPF3B regulator of nonsense mediated mRNA decay): Lujan-Fryns syndrome (ORPHA:776, frequent); intellectual developmental disorder, X-linked, syndromic 14 (OMIM:300676, 7/11)
- GTF2IRD1 (GTF2I repeat domain containing 1): Williams syndrome (ORPHA:904, very frequent)
- NSUN2 (NOP2/Sun RNA methyltransferase 2): intellectual developmental disorder, autosomal recessive 5 (OMIM:611091)
- CLIP2 (CAP-Gly domain containing linker protein 2): Williams syndrome (ORPHA:904, very frequent)
- TPM3 (tropomyosin 3): congenital myopathy 4B, autosomal recessive (OMIM:609284); congenital myopathy 4A, autosomal dominant (OMIM:255310); Childhood-onset nemaline myopathy (ORPHA:171439, occasional)
- TPM2 (tropomyosin 2): Typical nemaline myopathy (ORPHA:171436, occasional); Sheldon-Hall syndrome (ORPHA:1147, frequent); Childhood-onset nemaline myopathy (ORPHA:171439, occasional)
- MARK2 (microtubule affinity regulating kinase 2): autosomal dominant intellectual developmental disorder 76 (OMIM:621285, 3/10)
- PQBP1 (polyglutamine binding protein 1): X-linked intellectual disability, Sutherland-Haan type (ORPHA:93950, occasional); X-linked intellectual disability, Porteous type (ORPHA:93945, frequent); X-linked intellectual disability, Golabi-Ito-Hall type (ORPHA:93947, very frequent); 1 more
- KBTBD13 (kelch repeat and BTB domain containing 13): Childhood-onset nemaline myopathy (ORPHA:171439, occasional)
- MYPN (myopalladin): Childhood-onset nemaline myopathy (ORPHA:171439, occasional)
- RYR3 (ryanodine receptor 3): congenital myopathy 20 (OMIM:620310, 1/1)
- BUD23 (BUD23 rRNA methyltransferase and ribosome maturation factor): Williams syndrome (ORPHA:904, very frequent)
- GTF2IRD2 (GTF2I repeat domain containing 2): Williams syndrome (ORPHA:904, very frequent)
- EFEMP1 (EGF-like fibulin extracellular matrix protein 1): cutis laxa, autosomal recessive, type 1d (OMIM:620780, 3/3)
- NFIX (nuclear factor I X): Malan overgrowth syndrome (ORPHA:420179, frequent); Malan overgrowth syndrome (OMIM:614753, 4/5)
- COL18A1 (collagen type XVIII alpha 1 chain): Knobloch syndrome 1 (OMIM:267750, 1/1)
- NCF1 (neutrophil cytosolic factor 1): Williams syndrome (ORPHA:904, very frequent)
- CFL2 (cofilin 2): Typical nemaline myopathy (ORPHA:171436, occasional)
- WRN (WRN RecQ like helicase): Werner syndrome (ORPHA:902, frequent)
- ATRIP (ATR interacting protein): Seckel syndrome (ORPHA:808, very frequent)
- PCNT (pericentrin): Seckel syndrome (ORPHA:808, very frequent)
- TSPAN7 (tetraspanin 7): intellectual developmental disorder, X-linked 58 (OMIM:300210, 1/1)
- APC2 (APC regulator of Wnt signaling pathway 2): Sotos syndrome (ORPHA:821, frequent)
- LMNA (lamin A/C): Atypical Werner syndrome (ORPHA:79474, very frequent)
- NSD1 (nuclear receptor binding SET domain protein 1): Sotos syndrome (ORPHA:821, frequent); Sotos syndrome (OMIM:117550, 1/1)
- NOTCH3 (notch receptor 3): Lateral meningocele syndrome (ORPHA:2789, very frequent)
- RFC2 (replication factor C subunit 2): Williams syndrome (ORPHA:904, very frequent)
- DNA2 (DNA replication helicase/nuclease 2): Seckel syndrome (ORPHA:808, very frequent)
- SLC37A4 (solute carrier family 37 member 4): congenital disorder of glycosylation, type IIw (OMIM:619525, 1/1)
- SLC6A8 (solute carrier family 6 member 8): creatine transporter deficiency (OMIM:300352)
- PAX3 (paired box 3): Craniofacial-deafness-hand syndrome (ORPHA:1529, very frequent)
- ATP7A (ATPase copper transporting alpha): occipital horn syndrome (OMIM:304150)
- GTF2I (general transcription factor IIi): Williams syndrome (ORPHA:904, very frequent)
- KMT2D (lysine methyltransferase 2D): choanal atresia-athelia-hypothyroidism-delayed puberty-short stature syndrome (OMIM:620186, 1/9)
- FMR1 (fragile X messenger ribonucleoprotein 1): Fragile X syndrome (ORPHA:908, frequent)
- SIX1 (SIX homeobox 1): branchiootorenal syndrome 1 (OMIM:113650)
- NALCN (sodium leak channel, non-selective): Sheldon-Hall syndrome (ORPHA:1147, frequent)
- MEGF8 (multiple EGF like domains 8): Carpenter syndrome (ORPHA:65759, very frequent)
- SLC9A6 (solute carrier family 9 member A6): Christianson syndrome (OMIM:300243); Christianson syndrome (ORPHA:85278, very frequent)
- TNNI2 (troponin I2, fast skeletal type): Sheldon-Hall syndrome (ORPHA:1147, frequent)
- SEMA3E (semaphorin 3E): CHARGE syndrome (ORPHA:138, frequent)
- ATR (ATR checkpoint kinase): Seckel syndrome (ORPHA:808, very frequent)
- CTCF (CCCTC-binding factor): CTCF-related neurodevelopmental disorder (OMIM:615502, 2/46)
- AP4E1 (adaptor related protein complex 4 subunit epsilon 1): hereditary spastic paraplegia 51 (OMIM:613744)
- SLC16A2 (solute carrier family 16 member 2): Allan-Herndon-Dudley syndrome (ORPHA:59, frequent)
- NHS (NHS actin remodeling regulator): Nance-Horan syndrome (OMIM:302350, 2/2)
- EIF4H (eukaryotic translation initiation factor 4H): Williams syndrome (ORPHA:904, very frequent)
- SATB2 (SATB homeobox 2): SATB2-associated syndrome due to a chromosomal rearrangement (ORPHA:251028, occasional)
- TRIP11 (thyroid hormone receptor interactor 11): Odontochondrodysplasia 1 (OMIM:184260)
- MED12 (mediator complex subunit 12): Lujan-Fryns syndrome (ORPHA:776, frequent); intellectual developmental disorder, X-linked, syndromic, Lujan-Fryns type (OMIM:309520, 7/7)
- CHD7 (chromodomain helicase DNA binding protein 7): CHARGE syndrome (ORPHA:138, frequent)
- NEB (nebulin): Typical nemaline myopathy (ORPHA:171436, occasional); Childhood-onset nemaline myopathy (ORPHA:171439, occasional)
- STX1A (syntaxin 1A): Williams syndrome (ORPHA:904, very frequent)
- TRMT10A (tRNA methyltransferase 10A): Primary microcephaly-mild intellectual disability-young-onset diabetes syndrome (ORPHA:391408, occasional)
- HYOU1 (hypoxia up-regulated 1): granulocytopenia with immunoglobulin abnormality (OMIM:233600, 1/1)
- RBBP8 (RB binding protein 8, endonuclease): Seckel syndrome (ORPHA:808, very frequent)
- RYR1 (ryanodine receptor 1): Congenital multicore myopathy with external ophthalmoplegia (ORPHA:98905, occasional)
- TRAIP (TRAF interacting protein): Seckel syndrome 9 (OMIM:616777, 3/3); Seckel syndrome (ORPHA:808, very frequent)
- NSMCE2 (NSE2 SUMO ligase component of SMC5/6 complex): Seckel syndrome (ORPHA:808, very frequent)
- EYA1 (EYA transcriptional coactivator and phosphatase 1): branchiootorenal syndrome 1 (OMIM:113650); Otofaciocervical Syndrome 1 (OMIM:166780, 1/1)
- MYH3 (myosin heavy chain 3): Sheldon-Hall syndrome (ORPHA:1147, frequent)
- CEP152 (centrosomal protein 152): Seckel syndrome (ORPHA:808, very frequent)
- PBX1 (PBX homeobox 1): congenital anomalies of kidney and urinary tract syndrome with or without hearing loss, abnormal ears, or developmental delay (OMIM:617641)
- VPS37D (VPS37D subunit of ESCRT-I): Williams syndrome (ORPHA:904, very frequent)
- BLM (BLM RecQ like helicase): Bloom syndrome (OMIM:210900); Bloom syndrome (ORPHA:125, frequent)
- RECQL4 (RecQ like helicase 4): Baller-Gerold syndrome (ORPHA:1225, occasional)
- PLK4 (polo like kinase 4): Seckel syndrome (ORPHA:808, very frequent)
- ACTA1 (actin alpha 1, skeletal muscle): Typical nemaline myopathy (ORPHA:171436, occasional); congenital myopathy 2c, severe infantile, autosomal dominant (OMIM:620278, 1/3); Childhood-onset nemaline myopathy (ORPHA:171439, occasional)
- CEP63 (centrosomal protein 63): Seckel syndrome (ORPHA:808, very frequent)
- UBE3B (ubiquitin protein ligase E3B): oculocerebrofacial syndrome, Kaufman type (OMIM:244450, 2/4); Oculocerebrofacial syndrome, Kaufman type (ORPHA:2707, frequent)
- LIMK1 (LIM domain kinase 1): Williams syndrome (ORPHA:904, very frequent)
- BAZ1B (bromodomain adjacent to zinc finger domain 1B): Williams syndrome (ORPHA:904, very frequent)
- FBN1 (fibrillin 1): Marfan syndrome (OMIM:154700)
- FKBP6 (FKBP prolyl isomerase family member 6 (inactive)): Williams syndrome (ORPHA:904, very frequent)
- TBX1 (T-box transcription factor 1): 22q11.2 duplication syndrome (ORPHA:1727, frequent)
- ERCC4 (ERCC excision repair 4, endonuclease catalytic subunit): XFE progeroid syndrome (OMIM:610965, 1/1)
- DSTYK (dual serine/threonine and tyrosine protein kinase): hereditary spastic paraplegia 23 (OMIM:270750)
- FBXL4 (F-box and leucine rich repeat protein 4): mitochondrial DNA depletion syndrome 13 (OMIM:615471)
- MTM1 (myotubularin 1): X-linked myotubular myopathy (OMIM:310400)
- ANTXR2 (ANTXR cell adhesion molecule 2): hyaline fibromatosis syndrome (OMIM:228600, 3/5)
- METTL27 (methyltransferase like 27): Williams syndrome (ORPHA:904, very frequent)
- SMS (spermine synthase): X-linked intellectual disability, Snyder type (ORPHA:3063, frequent)
- NUP85 (nucleoporin 85): Seckel syndrome (ORPHA:808, very frequent)
- HIVEP2 (HIVEP zinc finger 2): intellectual developmental disorder, autosomal dominant 43 (OMIM:616977, 1/6)
- CENPE (centromere protein E): Seckel syndrome (ORPHA:808, very frequent)
- CEP295 (centrosomal protein 295): Seckel syndrome (ORPHA:808, very frequent)
- NOG (noggin): multiple synostoses syndrome 1 (OMIM:186500)
- LMOD3 (leiomodin 3): Typical nemaline myopathy (ORPHA:171436, occasional)
- BCOR (BCL6 corepressor): Oculofaciocardiodental syndrome (ORPHA:2712, frequent); microphthalmia, syndromic 2 (OMIM:300166)
- MICU1 (mitochondrial calcium uptake 1): proximal myopathy with extrapyramidal signs (OMIM:615673, 1/1)
- ZDHHC9 (zDHHC palmitoyltransferase 9): Lujan-Fryns syndrome (ORPHA:776, frequent)
- CENPT (centromere protein T): short stature and microcephaly with genital anomalies (OMIM:618702, 1/2)
- TBL2 (transducin beta like 2): Williams syndrome (ORPHA:904, very frequent)

Genes in whose patients this phenotype was looked for and not seen (1):
- ZFX (zinc finger protein X-linked): intellectual developmental disorder, X-linked, syndromic 37 (OMIM:301118, 0/18)

Identifier: HP:0000275
Synonyms: Decreased breadth of face; Decreased horizontal dimension of face; Decreased transverse dimension of face; Decreased width of face; Horizontal deficiency of face; Horizontal hypoplasia of face
Parent terms: is a Small face
